Organism: Homo sapiens
Source: Human Reference Atlas ASCT+B tables
Organ: allen brain
References: Bakken, Trygve E et al. 2021. “Comparative Cellular Analysis of Motor Cortex in Human, Marmoset and Mouse.” Nature 598 (7879): 111–19. https://doi.org/10.1038/s41586-021-03465-8.; https://doi.org/10.1038/s41586-021-03465-8

Gene markers (2):
- ENPP2 (ectonucleotide pyrophosphatase/phosphodiesterase 2)
- LOC101927459

Cell type: Oligo L2-6 OPALIN MAP6D1, allen brain
Located in: Primary motor cortex
